Organism: Mus musculus
Source: miEAA, miRWalk GO mature

microRNAs (25):
- mmu-miR-181a-5p
- mmu-miR-30e-5p
- mmu-miR-15a-5p
- mmu-miR-124-3p
- mmu-miR-340-5p
- mmu-miR-324-3p
- mmu-miR-541-5p
- mmu-miR-26a-5p
- mmu-let-7b-5p
- mmu-miR-24-3p
- mmu-miR-34b-5p
- mmu-miR-7b-5p
- mmu-miR-223-3p
- mmu-miR-96-5p
- mmu-miR-190a-5p
- mmu-miR-301b-3p
- mmu-miR-758-3p
- mmu-miR-9-5p
- mmu-miR-17-5p
- mmu-miR-136-5p
- mmu-miR-149-5p
- mmu-miR-297a-5p
- mmu-miR-425-5p
- mmu-miR-19b-3p
- mmu-miR-362-5p

microRNA set: GO0006886 intracellular protein transport
